TAS2R42 (Homo sapiens): relations recorded in curated interaction databases

TAS2R42 interacts with DCAF13 (BioGRID) [PMID 33961781]; FOCAD (BioGRID) [PMID 33961781]; MAP9 (BioGRID) [PMID 33961781]; NOB1 (BioGRID) [PMID 33961781]; PATL1 (BioGRID) [PMID 33961781]; PPIL4 (BioGRID) [PMID 33961781]; RBM6 (BioGRID) [PMID 33961781]; RRP36 (BioGRID) [PMID 33961781]; TJP2 (BioGRID) [PMID 33961781]; WBP11 (BioGRID) [PMID 33961781].